glycine dehydrogenase (decarboxylating) activity (GO:0004375)
Mus musculus, miEAA, GO Annotations indirect mature

microRNAs (1):
mmu-miR-362-5p
